Disease: Laing distal myopathy
Species: Homo sapiens
Database: Orphanet rare diseases and associated genes
Description: A rare autosomal dominant distal myopathy characterized by preferential weakness of the great toe, ankle dorsiflexor, finger extensor and neck flexor. Progression is slow with variations in age of onset, severity, weakness, cardiac, and respiratory involvement.
Identifier: ORPHA:59135
Parent terms: is a Autosomal dominant distal myopathy; is a Qualitative or quantitative defects of beta-myosin heavy chain (MYH7)

Associated genes (1):
- MYH7 (myosin heavy chain 7): disease-causing germline mutation(s), PMID:20301606
